abnormal brown adipose tissue mass
Mus musculus, Mouse Genome Informatics, Mammalian Phenotype annotations of single-gene genotypes

aberrant physical bulk or volume of brown adipose tissue

Identifier: MP:0014168
Synonyms: abnormal BAT mass
Parent terms: is a abnormal brown adipose tissue morphology
Child terms with annotated genes: decreased brown adipose tissue mass (18); increased brown adipose tissue mass (3)

Genes whose perturbation gives this phenotype (1):
- Dock7 (dedicator of cytokinesis 7): Dock7<m>/Dock7<m> PMID:9475748

Further genes annotated to more specific terms (21):
- Acer1 (alkaline ceramidase 1)
- Adipor2 (adiponectin receptor 2)
- Akt2 (Akt serine/threonine kinase 2)
- Apmap (adipocyte plasma membrane associated protein)
- Apoe (apolipoprotein E)
- Ces1g (carboxylesterase 1G)
- Ces2a (carboxylesterase 2A)
- Cidea (cell death-inducing DNA fragmentation factor, alpha subunit-like effector A)
- Dok1 (docking protein 1)
- Gpd2 (glycerol phosphate dehydrogenase 2, mitochondrial)
- Htr2c (5-hydroxytryptamine (serotonin) receptor 2C)
- Itprid2 (ITPR interacting domain containing 2)
- Lclat1 (lysocardiolipin acyltransferase 1)
- Lgals12 (lectin, galactose binding, soluble 12)
- Lmna (lamin A)
- Lncenc1 (long non-coding RNA, embryonic stem cells expressed 1)
- Lpin1 (lipin 1)
- Nr2c2 (nuclear receptor subfamily 2, group C, member 2)
- Pparg (peroxisome proliferator activated receptor gamma)
- Sertad2 (SERTA domain containing 2)
- Tmem18 (transmembrane protein 18)
